Organism: Homo sapiens
Source: Harmonizome dataset CTD Gene-Chemical Interactions
Set type: chemical
Association: gene-chemical associations by manual literature curation
Measurement: association by literature curation

Genes (12):
- CAT (catalase)
- CEBPA (CCAAT enhancer binding protein alpha)
- CYP1A1 (cytochrome P450 family 1 subfamily A member 1)
- CYP1A2 (cytochrome P450 family 1 subfamily A member 2)
- GSR (glutathione-disulfide reductase)
- NOS2 (nitric oxide synthase 2)
- PPARG (peroxisome proliferator activated receptor gamma)
- PTGS2 (prostaglandin-endoperoxide synthase 2)
- SREBF1 (sterol regulatory element binding transcription factor 1)
- SULT1A1 (sulfotransferase family 1A member 1)
- SULT2A1 (sulfotransferase family 2A member 1)
- TYR (tyrosinase)

Set: 4-coumaric acid
A coumaric acid in which the hydroxy substituent is located at C-4 of the phenyl ring. (Chemical Entities of Biological Interest Ontology, CHEBI_36090)
Link: http://ctdbase.org/detail.go?type=chem&acc=C032171
